Disease: Autosomal dominant congenital benign spinal muscular atrophy
Species: Homo sapiens
Database: Orphanet rare diseases and associated genes
Description: A rare distal hereditary motor neuropathy, with a variable clinical phenotype, typically characterized by congenital, non-progressive, predominantly distal, lower limb muscle weakness and atrophy and congenital (or early-onset) flexion contractures of the hip, knee and ankle joints. Reduced or absent lower limb deep tendon reflexes, skeletal anomalies (bilateral talipes equinovarus, scoliosis, kyphoscoliosis, lumbar hyperlordisis), late ambulation, waddling gait, joint hyperlaxity and/or bladder and bowel dysfuntion are usually also associated.
Identifier: ORPHA:1216
Parent terms: is a Autosomal dominant distal hereditary motor neuropathy

Associated genes (1):
- TRPV4 (transient receptor potential cation channel subfamily V member 4): disease-causing germline mutation(s), PMID:24830047 PMID:22526352
